Organism: Homo sapiens
Source: miEAA, NPInter mature

microRNAs (9):
hsa-miR-129-2-3p, hsa-miR-129-5p, hsa-miR-149-3p, hsa-miR-3064-3p, hsa-miR-324-3p, hsa-miR-370-3p, hsa-miR-423-5p, hsa-miR-6504-3p, hsa-miR-744-3p

microRNA set: STK16
